# MAPK1 (ERK2) activation

Organism: Homo sapiens
Source: Harmonizome dataset Reactome Pathways 2024
Set type: pathway
Association: protein-pathway associations from curated pathways
Measurement: association by literature curation

Genes (9):
MAP2K2, MAPK1, IL6R, JAK2, JAK1, IL6, TYK2, PTPN11, IL6ST

Link: https://reactome.org/PathwayBrowser/#/R-HSA-112411
